# 6-[4-(2-piperidin-1-ylethoxy)phenyl]-3-pyridin-4-ylpyrazolo[1,5-a]pyrimidine

Organism: Homo sapiens
Source: Harmonizome dataset DrugBank Drug Targets
Set type: drug
Association: protein-drug associations by manual literature curation
Measurement: association by literature curation

A pyrazolopyrimidine that is pyrazolo[1,5-a]pyrimidine which is substituted at positions 3 and 6 by pyridin-4-yl and p-[2-(piperidin-1-yl)ethoxy]phenyl groups, respectively. It is a potent, selective, reversible, and ATP-competitive inhibitor of AMPK (AMP-activated protein kinase, EC 2.7.11.31) and a selective inhibitor of bone morphogenetic protein (BMP) signaling. (Chemical Entities of Biological Interest Ontology, CHEBI_78510)

Genes (2):
FKBP1A ACVR1

Link: http://www.drugbank.ca/drugs/DB08597
